microRNA set: LCTL
Species: Homo sapiens
Database: miEAA, miRTarBase mature

microRNAs (14):
hsa-miR-150-5p, hsa-miR-1976, hsa-miR-224-3p, hsa-miR-4279, hsa-miR-4694-3p, hsa-miR-4722-3p, hsa-miR-498-5p, hsa-miR-5089-5p, hsa-miR-522-3p, hsa-miR-619-5p, hsa-miR-6727-3p, hsa-miR-6747-3p, hsa-miR-6778-3p, hsa-miR-6814-5p
